# primary biliary cholangitis

Organism: Caenorhabditis elegans
Source: Alliance of Genome Resources disease annotations
Evidence codes: IEA electronic annotation

A liver cirrhosis characterized by chronic and slow progressive destruction of intrahepatic bile ducts.

Associated genes (59):
- abt-2 (ABC transporter domain-containing protein): marker via orthology, IEA based on ABCA1 (Hsa)
- acn-1 (Inactive angiotensin-converting enzyme-related protein): marker via orthology, IEA based on Ace (Rno), Ace2 (Rno)
- asp-15 (Peptidase A1 domain-containing protein): marker via orthology, IEA based on Ren (Rno)
- asp-17 (Aspartic protease 17): marker via orthology, IEA based on Ren (Rno)
- asp-4 (Aspartic protease 4): marker via orthology, IEA based on Ren (Rno)
- asp-7 (Peptidase A1 domain-containing protein): marker via orthology, IEA based on Ren (Rno)
- cah-3 (Putative carbonic anhydrase 3): implicated via orthology, IEA based on CA1 (Hsa), CA2 (Hsa)
- cah-5 (Putative carbonic anhydrase 5): implicated via orthology, IEA based on CA1 (Hsa), CA2 (Hsa)
- cah-6 (Carbonic anhydrase): implicated via orthology, IEA based on CA1 (Hsa), CA2 (Hsa)
- cat-4 (GTP cyclohydrolase 1): marker via orthology, IEA based on Gch1 (Rno)
- cki-2 (Cyclin-dependent kinase inhibitor domain-containing protein): marker via orthology, IEA based on CDKN1A (Hsa)
- cpb-1 (Cytoplasmic polyadenylation element-binding protein 1): marker via orthology, IEA based on CPEB4 (Hsa)
- cpb-2 (Cytoplasmic polyadenylation element-binding protein 2): marker via orthology, IEA based on CPEB4 (Hsa)
- cpb-3 (Cytoplasmic polyadenylation element-binding protein 3): marker via orthology, IEA based on Cpeb1 (Rno)
- daf-12 (Nuclear hormone receptor HR3;Nuclear hormone receptor family member daf-12): implicated via orthology, IEA based on VDR (Hsa)
- dgn-1 (Dystroglycan 1): marker via orthology, IEA based on Dag1 (Rno)
- dgn-2 (Peptidase S72 domain-containing protein): marker via orthology, IEA based on Dag1 (Rno)
- dhcr-7 (7-dehydrocholesterol reductase): implicated via orthology, IEA based on LBR (Hsa)
- erm-1 (Moesin/ezrin/radixin homolog 1): implicated via orthology, IEA based on Msn (Rno)
- F47E1.2 (Solute carrier organic anion transporter family member): marker via orthology, IEA based on Slco1a1 (Rno), Slco1c1 (Rno)
- F47E1.4 (Solute carrier organic anion transporter family member): marker via orthology, IEA based on Slco1a1 (Rno), Slco1c1 (Rno)
- K03B8.6 (uncharacterized protein): marker via orthology, IEA based on Mmp9 (Rno)
- K05C4.5 (WD_REPEATS_REGION domain-containing protein): implicated via orthology, IEA based on UTP4 (Hsa)
- let-502 (Rho-associated protein kinase let-502): marker via orthology, IEA based on Rock2 (Rno)
- mrp-1 (ABC-type glutathione-S-conjugate transporter): marker via orthology, IEA based on Abcc2 (Rno)
- mrp-2 (ABC-type glutathione-S-conjugate transporter): marker via orthology, IEA based on Abcc2 (Rno)
- mrp-7 (Multidrug resistance protein mrp-7): marker via orthology, IEA based on Abcc2 (Rno)
- nhr-166 (Nuclear Hormone Receptor family): marker via orthology, IEA based on NR1H4 (Hsa)
- nhr-221 (Nuclear Hormone Receptor family): marker via orthology, IEA based on NR1H4 (Hsa)
- nhr-253 (Nuclear Hormone Receptor family): marker via orthology, IEA based on NR1H4 (Hsa)
- nhr-48 (Nuclear hormone receptor family member nhr-48;Nuclear receptor domain-containing protein): implicated via orthology, IEA based on VDR (Hsa)
- npp-11 (Nsp1_C domain-containing protein): implicated via orthology, IEA based on NUP62 (Hsa)
- pgp-1 (Multidrug resistance protein pgp-1): implicated via orthology, IEA based on ABCB4 (Hsa)
- pgp-12 (P-GlycoProtein related): implicated via orthology, IEA based on ABCB4 (Hsa)
- pgp-14 (P-glycoprotein 14): implicated via orthology, IEA based on ABCB4 (Hsa)
- pgp-2 (ABC-type xenobiotic transporter): implicated via orthology, IEA based on ABCB4 (Hsa)
- pgp-3 (Multidrug resistance protein pgp-3): implicated via orthology, IEA based on ABCB4 (Hsa)
- pgp-4 (P-GlycoProtein related): implicated via orthology, IEA based on ABCB4 (Hsa)
- pgp-5 (P-GlycoProtein related): implicated via orthology, IEA based on ABCB4 (Hsa)
- pgp-6 (P-GlycoProtein related): implicated via orthology, IEA based on ABCB4 (Hsa)
- pgp-7 (P-GlycoProtein related): implicated via orthology, IEA based on ABCB4 (Hsa)
- pgp-8 (P-GlycoProtein related): implicated via orthology, IEA based on ABCB4 (Hsa)
- pgp-9 (P-GlycoProtein related): implicated via orthology, IEA based on ABCB4 (Hsa)
- R04A9.7 (Non-specific serine/threonine protein kinase): marker via orthology, IEA based on Rps6kb1 (Rno)
- rege-1 (Endoribonuclease rege-1): implicated via orthology, IEA based on Zc3h12a (Mmu)
- rho-1 (Ras-like GTP-binding protein rhoA): marker via orthology, IEA based on Rhoa (Rno)
- rsks-1 (Ribosomal protein S6 kinase beta): marker via orthology, IEA based on Rps6kb1 (Rno)
- sod-2 (Superoxide dismutase): marker via orthology, IEA based on SOD2 (Hsa)
- sod-3 (Superoxide dismutase): marker via orthology, IEA based on SOD2 (Hsa)
- srp-2 (Serpin domain-containing protein): marker via orthology, IEA based on Agt (Rno)
- srp-6 (Serpin domain-containing protein): marker via orthology, IEA based on Agt (Rno)
- srp-7 (Serpin domain-containing protein): marker via orthology, IEA based on Agt (Rno)
- srp-8 (Serpin domain-containing protein): marker via orthology, IEA based on Agt (Rno)
- sta-1 (Signal transducer and activator of transcription 1): implicated via orthology, IEA based on STAT4 (Hsa)
- Y32F6B.1 (Solute carrier organic anion transporter family member): marker via orthology, IEA based on Slco1a1 (Rno), Slco1c1 (Rno)
- zmp-2 (Matrix metalloproteinase-B): marker via orthology, IEA based on Mmp9 (Rno)
- zmp-3 (Matrix metalloproteinase-C): marker via orthology, IEA based on Mmp9 (Rno)
- zmp-5 (Peptidase metallopeptidase domain-containing protein): marker via orthology, IEA based on Mmp13 (Rno), Mmp2 (Rno), Mmp3 (Rno)
- zmp-6 (Peptidase metallopeptidase domain-containing protein): marker via orthology, IEA based on Mmp13 (Rno), Mmp3 (Rno)

Identifier: DOID:12236
Synonyms: biliary cirrhosis; biliary liver cirrhosis; cholestatic cirrhosis; chronic nonsuppurative destructive cholangitis; obstructive liver cirrhosis; PBC
Parent terms: is a autoimmune disease of gastrointestinal tract; is a intrahepatic cholestasis; is a liver cirrhosis; is a primary immunodeficiency disease
